# vitamin D 25-hydroxylase activity

Organism: Sus scrofa
Source: Gene Ontology annotations
Aspect: molecular function
Evidence codes: IBA biological aspect of ancestor; IEA electronic annotation

Catalysis of the reaction: calciol (vitamin D3) + reduced [NADPH--hemoprotein reductase] + O2 = calcidiol + oxidized [NADPH--hemoprotein reductase] + H2O + H+.

Genes annotated directly (4):
- CYP24A1 (cytochrome P450 family 24 subfamily A member 1): enables, IEA
- CYP27A1 (cytochrome P450 family 27 subfamily A member 1): enables, IBA; IEA
- CYP2D6 (cytochrome P450 family 2 subfamily D member 6): enables, IEA
- CYP2R1 (cytochrome P450 family 2 subfamily R member 1): enables, IEA; IBA

Identifier: GO:0030343
Synonyms: cholecalciferol 25-hydroxylase activity; vitamin D3 25-hydroxylase activity
Parent terms: is a steroid hydroxylase activity
